Organism: Homo sapiens
Source: ChEA3 tissue library, heart
Content: genes co-expressed with the factor in samples of this tissue

Co-expressed genes (300):
BAHD1, ZNF205, CFAP410, NEURL4, GPR162, POMT1, MROH1, DAGLA, RNF166, ZSWIM8, NUDT14, SELENON, GFOD3P, ZNF629, ZBTB45, CROCCP2, SMIM10L2B, OGFOD2, ZFTA, FTCD, ST6GALNAC6, NAA60, C14orf93, VPS51, RASA4CP,
GFER, HAUS5, ABHD16A, TRIOBP, SLX1A, C6orf47, ORAI3, RHOBTB2, ABHD11, MRPS2, LIAT1, MTA1, RIPOR1, ZNF174, OPLAH, THTPA, FAM53C, TMEM102, NUMA1, PELI3, ZSWIM9, ARHGEF25, CDK3, L3MBTL2, SERGEF,
INCA1, GBGT1, ALKBH6, METTL17, EEF1D, MSH5-SAPCD1, EMC9, RIOX1, GALNT11, STRIP1, AP000347.4, PPP1R35, SERHL2, OS9, RELT, ZNF593, PCBP2, GPS2, AK1, ZNF337, MRPL36, POLDIP2, EIF4ENIF1, NOL12, OVCA2,
ANG, UBOX5, CACFD1, CD27, ZFP41, SMIM26, RP11-274B21.12, RITA1, RP11-250H24.2, CENPBD1P, ING5, SLC38A3, EEF2KMT, TTC36, DIPK1B, KDM8, ALX3, MAZ, PHKG2, ZNF512, PINK1, SLC25A1P5, MBLAC1, SUV39H1, VPS11,
KIAA1614, CCL3, GLYCTK, RP11-795F19.5, TMEM139, CELF6, JRK, RP11-106M3.2, RBFA, SLX4, AC213203.1, WHR1, DIS3L2, CSPG4, MRPL46, LAP3, IQSEC3, TMEM191B, ST7, FLRT1, KIZ, ZNF341, CCDC197, RP11-108M9.5, SULT1A3,
TBC1D26, NINJ2, C20orf204, ATG101, ZNF133, FAM182B, AP4B1, TGFBR3L, ARMH1, CYP4F35P, AL365273.1, ILK, TMEM265, DUS2, CRAMP1, POLR1H, ERVK3-1, SEC16B, WDR81, ZBED1, DNAAF19, JMJD8, ERMAP, SLC12A5, CICP16,
STUB1, RBM19, MLEC, RP11-261C10.7, AF011889.5, AC010980.2, C1QTNF9B, RP11-23J9.7, RP11-392E22.5, RASA4DP, RP11-307N16.6, ZBTB45P1, PPIEL, PDXDC1, PDPK1, HCG27, MDP1, HLA-J, FAM187A, SKOR1, ZDHHC4, SAPCD1, IGSF22, ADRB3, RP11-104G3.2,
AGAP4, KCP, DCST1, TPBGL, ENDOU, GPR132, ARIH2, EXOC3L2, PIK3R6, ABCB1, CALHM6, AC090958.5, PHF24, RP11-111F5.5, FAM231D, TCP10L, NUPR2, ZNRF2P2, CTD-3088G3.8, GLUD1P3, CEP131, RP11-17M15.2, GS1-259H13.13, TRPM5, YTHDF3,
ZFP92, ZBTB32, SYNJ2BP-COX16, ZNF23, SLC50A1, RPS9P1, MANEAL, AC025335.1, KCNE2, OR2A20P, C10orf143, RP11-403P17.5, ULK4P3, GCSHP3, PIGBOS1, MIPEPP3, ATG9B, MAPK8IP1, ATE1OSP, PTCHD3P1, RAET1G, RP3-465N24.5, RPL23AP1, SMURF2P1, ZNF550,
RP11-96L14.7, FTCDNL1, SULT1A4, ATP2C2, KLRA1P, SP140, CT62, RP11-903H12.5, HMGN2P15, ZCCHC18, RP3-461F17.3, LGALS9, AGAP10P, GLUD1P2, HCAR2, ATP13A5, LRCOL1, RNF126, NUS1P2, GOLGA7B, PDPK2P, RP11-475I24.9, HCG22, RP11-69H7.2, TRDC,
WEE2, TZMP1, AC009120.3, SMIM2, ULK4P1, ADAD2, SLC30A5, SLX1B, NR2E3, C3orf80, RP4-614O4.11, CD48, KRTAP5-2, ERICH6, MUC5B, RPS4XP16, KRT5, RP11-141C7.2, LILRA3, NUP210P3, TMEM191A, MISFA, KRT6A, ACOT6, TIRAP,
SPDYE18, RP11-211N8.3, RPL23AP87, RPSAP41, CCDC192, RP11-885B4.2, AC010547.9, RNASE2, ZFAT, CHRM1, KRT4, RP11-182J1.14, RP11-1221G12.2, PLB1, ZNF705A, STPG4, XXBAC-BPG181B23.6, RPS21P4, RP11-343C2.9, ALDH3B2, RP11-403I13.4, TSTD3P, HCAR3, SIGLEC16, RP11-141C7.5

Transcription factor: ZNF316 (zinc finger protein 316)
